Kmt2d (lysine (K)-specific methyltransferase 2D)
Mus musculus, ChIP-Atlas target genes

Method: ChIP-seq peaks within 1 kb of the transcription start site, averaged over public experiments; at most 1,000 genes are listed

Genes ranked by mean peak score (1000):
Rhbdd3, Ewsr1, Ube2i, Fam53c, Ndrg3, Oga, Spink10, Fbxo38, Uqcrh, Lrrc41, Prkcsh, Odad3, Mrpl28, Jarid2, Cltc, Kmt2a, Asmt, Per2, Ppp3cb, Nt5c2, Cdk5rap2, Lemd2, Sde2, Eef1a1, Akirin1,
Bmf, Flcn, Sspn, Ankrd13a, Kat7, Cmc2, Cenpn, Usp31, Ogfod2, Lrpprc, Pusl1, Acap3, Slbp, Polg, Arid3a, Farsa, Raly, Dpp9, Gtf3c6, Rpl22, Pip5k1c, Tbl1xr1, Slx4ip, Mkks, Slmap,
Tef, Smc3, Ccdc85c, Asah1, Mia2, Por, Gipc1, Snx15, Myl12a, Iqch, Aagab, Atrnl1, Creld2, Alg12, Hyal2, Eapp, Rrm1, Ndufs7, Hjurp, A730008H23Rik, Ccdc124, Osmr, Tsku, Ptcd2, Mrps27,
Camp, Txndc15, Hacd2, A430005L14Rik, Knstrn, Frat2, Spdye4b, Rbak, Oasl1, Ciart, Septin11, Nr1d2, Prkdc, Mcm4, E2f4, Taf15, Kdm3a, Ppm1l, Sod2, Cxxc1, Galnt10, Ndufb1, Cpsf2, Pik3r3, Hdac2,
Exosc2, Ssbp2, Tor1a, Tspan4, Ctnnb1, Kat6a, Cnot6, Tigd5, Eef1d, Fbxo15, Zfp672, Tpra1, Prdm10, Dido1, Nfat5, Ilf2, Mtf2, Psmb5, Sfr1, Mlst8, Szrd1, Gid8, Prkci, Supt5, Rab7,
Ss18, Ube2b, Cbx5, Wiz, Akt1s1, Stk11ip, Tpgs1, Tbc1d17, Khdc4, Rita1, Ddx54, Prepl, Camkmt, Dohh, Psip1, Stat3, Knl1, Ech1, Rpn2, Mroh8, Tst, Mpst, Polr2a, Zfat, Rif1,
Cenpu, Atg12, Ap3s1, Prpsap1, Tada3, Arpc4, Gnb2, Trappc9, Atg10, Smad1, Wasf1, Mtmr14, Cenpe, Cradd, Mcmbp, Cdc40, Dut, Rmnd5a, Tjp2, Cln8, Mib2, Tcp11l2, Nmral1, Cdiptos, Cdipt,
Stk40, Dgat2, Map1lc3b, Fus, Mettl26, Tomm40l, Sash1, Pnpla6, Morf4l1, Rbpj, Rcc1l, Eif4a1, Uspl1, Apoa2, Fbxl14, Zc3h6, Kcnab2, Paxip1, Dars2, Proser1, Nhlrc3, Fbxo33, Sh3bp5l, Rdm1, Exoc7,
Ap1g1, Prmt5, Fos, Nelfa, Noct, Pip4p2, Rnasek, Atg101, Rbm14, Gm21992, Uros, Bccip, Srek1ip1, Cwc27, Oxr1, Smad6, Zfp37, Bcl6, Calm3, Poldip3, Zfp524, Fiz1, Ndst2, Rbm39, Ist1,
Wasl, Vps35l, Slc35e2, Fam227a, Cby1, Pcbp1, Atxn7l2, Ptdss1, Mterf3, Nol8, Cenpp, Ccdc174, Cul2, Txnl4b, Dhx38, Tia1, Dync2i2, Sacm1l, Plec, Tle6, Ndufb5, Mrpl47, N4bp1, Uchl3, Ptma,
Nphp4, Yars1, S100pbp, Fzd1, Eed, Akt2, Atf7, Plekhg2, Daxx, Thrap3, Ephb2, Klf10, Kmt2d, D16Ertd472e, Eif3b, U2surp, Agbl5, Prr14, Mgat5, Dynlt2a2, Dynlt2a3, Prex1, Srxn1, Aldh4a1, Phrf1,
Baz1b, Vwa5a, Fmc1, Stk38, Rpl13a, Frmd6, Rps27rt, Rab13, Sphk2, Zbtb11, Hbp1, Bzw2, Ankmy2, BC005537, Ubb, Ptcd3, Polr1a, Ndufa13, H4c14, Atp6v0c, Cdt1, Zfp219, Tssk6, Selenow, Gpx1,
Dcaf11, Them6, Khdrbs1, Brd2, Abhd11, Cd164, Tcf3, Prpf40a, Arl6ip6, Dot1l, Ss18l1, Psma7, Cuedc2, Phb2, Emg1, Rps29, Polr1g, S100a3, Acaa2, Gmfb, Cpeb4, Ctnna3, Psmd3, Ippk, Trappc2b,
Dlst, Tex2, Inava, Trib1, Caml, Pfdn4, Frat1, Tacc1, Zfp740, Usf1, Tcte3, Arhgap24, Klf11, Tmem260, Spty2d1, Shld1, Tob2, Lims1, Cfap20, Ptcd1, Cpsf4, Sertad2, Zfand3, Mbd6, Tank,
Get3, Wbp4, Elf1, Tsc1, Rab11a, Lmnb1, Eps15, Epc1, Nfe2, Ptov1, Cct5, Atpsckmt, Cd63, Pcolce, Lnpep, Dusp6, Madd, Ndufs2, Bzw1, Cln3, Diaph1, Pkia, Scd2, Osbpl9, Acp6,
Pknox1, Cep350, Dnajc14, Lactb2, Brpf1, Pet117, Kat14, Irf2, Ogt, Rsl24d1, Insr, Ermardl2, Git2, Kmt2c, Fblim1, Hp, Kmt5b, Fbxo11, AW549877, Polr3e, B3galt6, Map7d1, Htra2, Per3, Hlf,
Atad2, Ermardl1, Zfp668, Nfyc, Cst3, Mideas, Sdf4, Srek1, Yy1, Tmem198b, Ccni, Ube4b, Ctdsp2, Nr6a1, Ccdc88a, Rwdd1, Akap19, Srebf2, Mynn, Ndrg1, 2010109A12Rik, Rchy1, Rnf125, Dedd, Acaa1a,
Hspe1, Hspd1, Calm1, Mrps15, Rpia, Ptbp1, Fbxw7, Zfp408, Hal, Lta4h, Mettl25, Ccdc59, Pten, Zfp143, Tti2, Nab2, Cluh, Psmd7, Dap3, Ermard, Rab28, Ppp6r3, Gnas, Nptn, Lsg1,
Calm2, Ddit3, Kri1, Hdgf, Rras, Palld, Cnnm2, Wwc2, Itgb1, Hexim2, Atf4, Srsf7, Acp2, Pipox, Tfrc, Tbc1d14, Zyg11a, Ube2j2, Mob4, Ccdc107, Sbno2, Smarcc2, Emilin1, Snx12, Fkbp3,
Tex14, Pmvk, Avpi1, Hdac1, H4c3, Mgrn1, Psmb3, Raf1, Mllt6, Hsp90ab1, Mat2a, Utp18, Mbtd1, Frg2f1, Foxj3, Rptor, Lamp1, Wasf2, Ing1, Cry1, Rbks, Babam2, Hinfp, Pnrc1, Dyrk1a,
Cyth1, Myl12b, Rin1, Cfap418, Pafah2, Ubr5, Zyx, Jund, Hnrnph1, Siral2, Lcn2, Wtap, Snx18, Dnmt1, Rpe, Hnrnph3, Pbld2, Gabpb2, Mtx1, Ddx5, Ptpa, Crat, Cep95, Vcl, 1700008O03Rik,
Imp4, Vma22, Gramd1b, Ints10, Colgalt1, Aff1, H4c8, Rps19, Cspp1, Cops5, Samd1, Mrps11, Mrpl46, Abi2, Smarcd2, Bhlhe40, Slc38a7, Arid1a, Susd6, Uba2, Tax1bp3, Emc6, Prkag2, Pcif1, Cdk4,
Adnp, Polr2l, Tomt, Lamtor1, H4c11, Abhd16a, Serf2, Coa3, Usp3, Echdc3, Msh6, Upp1, Clcn3, Tcea1, Spg11, Pde8a, Ube2g1, Prkag1, Tango6, Fam227b, Dtwd1, Rusc2, Napepld, Pias3, Mrpl21,
Ighmbp2, Spen, Tmem39a, Kansl3, Ap5s1, Myd88, Mef2a, Fyco1, Heatr5a, Lrp6, Chmp5, Bag1, Eps8, Gins3, Atg16l2, Ate1, Tmed10, Fchsd2, Ywhag, Zfp335, Tnfaip6, Mthfd1l, Hsd11b1, Pip4k2b, Atxn2l,
Pnisr, Fitm2, Idh1, Rgl2, Mlf2, Apoc1, Itprip, Ppp1r15b, Acsl1, Ccng2, Rer1, Morn1, Kctd2, Dnaja1, Gpr108, Ipo8, Rmi1, Hnrnpk, Nadk, Txnip, Fam110a, Ccdc167, Rpl34-ps1, Rpl34, Kifc1,
Ywhae, Taf4, Mgst1, Sfswap, Alyref2, Ticam1, Ino80, Grcc10, Atp5pd, Rbm25, Nfkbia, Rara, Zc3h11a, Zbed6, Fubp3, Pgpep1, Nup50, Aacs, Chtop, Utp3, Spring1, Rnft2, Ptk7, Rsrc2, Kntc1,
Ciao3, Ttll7, Adcy10, Mettl3, Ncdn, AU040320, Mettl23, Katnb1, Slc3a2, Tnrc6b, Vrk1, Tpbg, Ifitm2, Thap4, Atg4b, Dclre1b, Ap4b1, Hnrnpa2b1, Drc8, Klhdc10, Nme1, Mnt, Ncam1, Mblac1, Angpt1,
Pnrc2, Pcnx3, Map3k11, H2ac19, H2ac18, Rcan1, Washc1, Lrrc8a, Dffb, Cep104, Shoc2, Bbip1, Trpm3, Nfe2l2, Cipc, Rmnd1, Dcph1, Sbno1, Repin1, Rbsn, Prdx2, Aip, Ptp4a2, Pold3, Tatdn3,
Nsl1, Rab40c, Aox1, Faf1, Wbp1l, Gpatch8, Atg16l1, Dab2ip, Tab1, Chmp3, Hdac5, Pkig, Xndc1, Rnf121, Insig1, Lmna, Prr12, Dhrs9, Taf5, 2010003K11Rik, Zfp882, Dag1, Etv1, Gtf2a1, Palb2,
Dctn5, Ankrd40, Srsf1, Cdkn2aip, Neil1, Dclk1, Hmgcs1, Sigmar1, Pigm, Pprc1, Csf1, Irf2bpl, Galnt9, Ift27, Ahnak2, Phf23, Slc67a1, Nfkbiz, Ube2d3, Snx5, Mgme1, Ddx20, Srsf2, Dgat1, Cast,
Il6ra, Fcrlb, Orc4, Mbd5, Gjc1, Trmt44, Klf16, Foxh1, Dedd2, Mfsd11, Fam168a, Sema4b, Gng8, Nr4a1, Spp1, Naa60, Rfx1, Chfr, Pafah1b2, Ugt1a6a, Wwox, Fbxo31, Elmo2, Crem, Cdca7l,
Pafah1b3, Gale, N4bp2l2, Zbtb40, Fam20b, Btf3l4, Ahi1, Ccdc194, Pcnx4, Actr3, Polr2m, Hmga1, Kifc5b, Tomm20, Eif4ebp1, Med16, Rasgrp2, Ufsp2, Cfap96, Ubxn1, Bcam, Tmbim4, Urgcp, Fzd2, Acot7,
Vamp4, Med6, Thbs3, Trmt2a, Ranbp1, Phf5a, Aco2, Surf6, Slc35e4, Ubc, Pdss1, Lgals3, Klhl33, Myo10, Zfp12, Taok3, Ten1, Acox1, Rab6a, Ltbr, Ugt1a6b, Mgat1, Fut10, Mlec, Steep1,
Otub1, Arid5a, Orm1, Tm9sf4, Ahnak, Snrpd3, Gucd1, Tjp3, Ep300, Med25, Arl2, Arl15, Tatdn2, Degs1, Ube3c, Gpr19, Cstf2t, Uqcrq, Rab5if, Eif5, Amdhd2, Hnrnpul1, Cpsf1, Bcap31, Atp6v0a1,
Abcd1, Clcf1, Naca, Hmgn2, Atp1a3, Robo1, Abraxas1, Ctdsp1, Pa2g4, Ddx50, Lsm5, Elmod2, Zfp91, Mrpl39, Scamp1, Zfp148, Mtfp1, Hapstr1, Dynlt2b, Ap4e1, Hspbp1, Lpxn, Stat1, Snx27, Ublcp1,
Polr2e, Cyp51, Bcl9l, Prkar1b, Dnaaf5, Abhd10, Arhgef2, Rbms2, Znhit3, Sh3bp4, Nt5dc3, AI467606, Vegfc, Aars2, Ppp1ccb, Ppp1cc, Ttc17, Sh3glb1, Mmaa, Zfp207, Sf3b2, Pabpc1, Socs2, Pkm, Arid2,
Ikzf5, Acadsb, Sptan1, Ston1, Mocs1, Mtg1, Opa1, Rffl, Slc39a9, Erh, Notch2, Mpc2, Dcaf6, Sugp2, Armc6, Ak1, Txndc12, Pxk, Dph5, Il6, C2cd5, Gtf2i, Sgms1, Syvn1, Scaf1,
Atl2, Ubr1, Taf6, Cnpy4, Ier2, Arl14ep, Eif4g2, Ppp2ca, Osbpl1a, Herpud1, Prr14l, Ifnar1, Stx16, Pcf11, Hnrnpf, Triobp, Amotl2, Phip, Prune1, Chd9, Ift46, Rbbp6, Flywch1, Taf3, Cry2,
Btbd19, Hspa8, Washc4, Azin1, Phf21a, Slc25a1, Luc7l, Dynlt1b, Ints9, Hmbox1, Mapk6, Rbl1, Magi1, Ilf3, Mrps23, H4c18, Ubr4, Ndufa5, Asb15, Nip7, Cog8, Tmem87b, Nectin3, Ulk2, Prrc2a,
Echs1, Aaas, Spred1, Bcdin3d, Btbd8, Tut7, Appl2, Lrig1, Chac1, Tbrg1, Cited2, Vps13d, Taco1, Slc16a6, Arsg, Hdlbp, Ccm2, Eif2s1, Atp6v1d, Dbp, Wdr25, Wars1, Rbbp5, Lonp1, Ablim1
